Organism: Homo sapiens
Source: DSigDB
Evidence: approved drug, PubChem bioassay activity

Targets (1):
- ESR1 (estrogen receptor 1): Potency 23.7101 uM

Compound: amikacin
